# Osteopenia/Osteoporosis

Organism: Homo sapiens
Source: Harmonizome dataset DisGeNET Gene-Disease Associations
Set type: disease
Association: gene-disease associations curated from genetic association studies
Measurement: genetic association by data aggregation from genome-wide association and other genetic association studies

Genes (15):
- ADIPOQ (adiponectin, C1Q and collagen domain containing)
- ATP6V1H (ATPase H+ transporting V1 subunit H)
- DHCR7 (7-dehydrocholesterol reductase)
- GPT (glutamic--pyruvic transaminase)
- IL1B (interleukin 1 beta)
- LRP5 (LDL receptor related protein 5)
- MTHFR (methylenetetrahydrofolate reductase)
- NADSYN1 (NAD synthetase 1)
- SHBG (sex hormone binding globulin)
- TGFB1 (transforming growth factor beta 1)
- TNF (tumor necrosis factor)
- TNFRSF11B (TNF receptor superfamily member 11b)
- TNFSF11 (TNF superfamily member 11)
- TTN (titin)
- VDR (vitamin D receptor)

Link: https://www.disgenet.org/browser/0/1/0/C0262586
